catenin-tcf7l2 complex
Homo sapiens, Harmonizome dataset COMPARTMENTS Text-mining Protein Localization Evidence Scores

A protein complex that contains a catenin and TCF7L2 (TCF4), binds to the TCF DNA motif within a promoter element, and is involved in the regulation of WNT target gene transcription. (Gene Ontology, GO_0071664)

Set type: cellular component
Association: protein-cellular component associations from automated text-mining of biomedical literature
Measurement: association by text-mining

Genes (54):
- GLCE (glucuronic acid epimerase)
- REG4 (regenerating family member 4)
- HNF4A (hepatocyte nuclear factor 4 alpha)
- CCND1 (cyclin D1)
- NLK (nemo like kinase)
- TNIK (TRAF2 and NCK interacting kinase)
- WNT3A (Wnt family member 3A)
- JUP (junction plakoglobin)
- MIR146A (microRNA 146a)
- REEP5 (receptor accessory protein 5)
- MUC2 (mucin 2, oligomeric mucus/gel-forming)
- CDH1 (cadherin 1)
- TCF7 (transcription factor 7)
- CTNNBIP1 (catenin beta interacting protein 1)
- HDAC6 (histone deacetylase 6)
- CTNNB1 (catenin beta 1)
- TCF4 (transcription factor 4)
- DDX5 (DEAD-box helicase 5)
- SOX17 (SRY-box transcription factor 17)
- MSH3 (mutS homolog 3)
- IFT122 (intraflagellar transport 122)
- TFF3 (trefoil factor 3)
- SFRP1 (secreted frizzled related protein 1)
- CDC27 (cell division cycle 27)
- ALPI (alkaline phosphatase, intestinal)
- FZD1 (frizzled class receptor 1)
- DVL1 (dishevelled segment polarity protein 1)
- MYC (MYC proto-oncogene, bHLH transcription factor)
- AXIN2 (axin 2)
- TFAP2A (transcription factor AP-2 alpha)
- CDK4 (cyclin dependent kinase 4)
- NUMB (NUMB endocytic adaptor protein)
- NCOR1 (nuclear receptor corepressor 1)
- CCND2 (cyclin D2)
- HMGA1 (high mobility group AT-hook 1)
- WNT1 (Wnt family member 1)
- MSTN (myostatin)
- LRP5 (LDL receptor related protein 5)
- APC (APC regulator of Wnt signaling pathway)
- CDK6 (cyclin dependent kinase 6)
- TJP2 (tight junction protein 2)
- KRT1 (keratin 1)
- CDKN1A (cyclin dependent kinase inhibitor 1A)
- CYP1A2 (cytochrome P450 family 1 subfamily A member 2)
- LEF1 (lymphoid enhancer binding factor 1)
- PPARD (peroxisome proliferator activated receptor delta)
- CTNND1 (catenin delta 1)
- TGFBR2 (transforming growth factor beta receptor 2)
- MKI67 (marker of proliferation Ki-67)
- MMP7 (matrix metallopeptidase 7)
- PSEN1 (presenilin 1)
- CD44 (CD44 molecule (IN blood group))
- CREBBP (CREB binding lysine acetyltransferase)
- DSP (desmoplakin)
